Organism: Rattus norvegicus
Source: Alliance of Genome Resources disease annotations
Evidence codes: IEA electronic annotation

Associated genes (1):
- Tg (thyroglobulin): implicated via orthology, IEA based on TG (Hsa)

Disease: thyroid dyshormonogenesis 3
A familial thyroid dyshormonogenesis that has material basis in homozygous or compound heterozygous mutation in TG on chromosome 8q24.22.
Identifier: DOID:0112187
Synonyms: congenital hypothyroidism due to dyshormonogenesis 3; genetic defect in thyroid hormonogenesis 3; IODOTYROSYL COUPLING DEFECT; TDH3
Parent terms: is a autosomal recessive disease; is a familial thyroid dyshormonogenesis
